Therapeutic Target Database, successful target

Drugs by highest clinical status
Approved: Cefepime (modulator); Imipenem (binder); Amdinocillin (inhibitor)

Function: Cell wall formation; PBP-2 is responsible for the determination of the rod shape of the cell. It synthesizes cross- linked peptidoglycan from lipid intermediates.
EC number: EC 3.4.16.4
Synonyms: PBP-2
Gene: Bact mrdA
Target: Bacterial Penicillin binding protein 2 (Bact mrdA)
